# benzidine

Organism: Homo sapiens
Source: Harmonizome dataset CTD Gene-Chemical Interactions
Set type: chemical
Association: gene-chemical associations by manual literature curation
Measurement: association by literature curation

A biphenyl that has formula C12H12N2. (Chemical Entities of Biological Interest Ontology, CHEBI_80495)

Genes (8):
LPO, MPO, NAT1, NAT2, PTGS1, PTGS2, TP53, UGT2B7

Link: http://ctdbase.org/detail.go?type=chem&acc=C029876
